Organism: Homo sapiens
Source: Harmonizome dataset Pathway Commons Protein-Protein Interactions
Set type: interacting protein
Association: protein-protein associations from low-throughput or high-throughput protein-protein interaction data
Measurement: association by data aggregation

Genes (21):
ABCB7, NDUFA13, TMBIM4, NDUFA6, NDUFAF1, SDHB, NDUFS5, MAX, UBC, NDUFS3, IKBIP, MRPS28, MPV17, SNCA, APP, MYC, TAF1, NDUFA9, YME1L1, NDUFV1, NDUFS7

Set: NDUFB6
NADH dehydrogenase (ubiquinone) 1 beta subcomplex, 6, 17kDa. The protein encoded by this gene is a subunit of the multisubunit NADH:ubiquinone oxidoreductase (complex I). Mammalian complex I is composed of 45 different subunits. It locates at the mitochondrial inner membrane. This protein has NADH dehydrogenase activity and oxidoreductase activity. It transfers electrons from NADH to the respiratory chain. The immediate electron acceptor for the enzyme is believed to be ubiquinone. Alternative splicing occurs at this locus and three transcript variants encoding distinct isoforms have been identified. [provided by RefSeq, Jan 2011] (NCBI Entrez Gene Database, 4712)
Link: http://www.ncbi.nlm.nih.gov/gene/4712
